Organism: Homo sapiens
Source: Harmonizome dataset TISSUES Text-mining Tissue Protein Expression Evidence Scores
Set type: tissue
Association: protein-tissue associations from automated text-mining of biomedical literature
Measurement: association by text-mining

Genes (17):
TNPO2, ARF4, DNAJC22, C1orf174, PANX3, CNGB1, HVCN1, MYB, MNX1, AGPS, FBP1, DICER1, AOC3, PPP1R12A, MDH2, MDH1, GUSB

Gene set: vascular cambium
Cambium that produces secondary phloem on its outer side and secondary xylem on its inner side. (BRENDA Tissue and Enzyme Source Ontology, BTO_0004502)
